Organism: Homo sapiens
Source: LncTarD

Negatively regulated targets (1):
- lncWDR59: Atherosclerosis, sponge, cell proliferation(+);DNA damage(-); PMID 29980665

Regulator (lncRNA or gene): miR-103
